microRNA set: GO0014701 junctional sarcoplasmic reticulum membrane
Species: Homo sapiens
Database: miEAA, miRWalk GO mature

microRNAs (15):
- hsa-miR-7-5p
- hsa-miR-100-5p
- hsa-let-7a-5p
- hsa-miR-192-5p
- hsa-miR-128-3p
- hsa-miR-335-5p
- hsa-miR-99a-5p
- hsa-miR-148b-3p
- hsa-miR-155-5p
- hsa-miR-21-5p
- hsa-miR-215-5p
- hsa-let-7c-5p
- hsa-miR-16-5p
- hsa-miR-25-3p
- hsa-miR-17-5p
